Organism: Homo sapiens
Source: miEAA, GO Annotations indirect mature

microRNAs (52):
hsa-miR-1234-3p hsa-miR-125a-3p hsa-miR-1303 hsa-miR-1307-3p hsa-miR-150-5p hsa-miR-186-3p hsa-miR-1915-3p hsa-miR-193b-5p hsa-miR-197-3p hsa-miR-203b-3p hsa-miR-21-5p hsa-miR-215-3p hsa-miR-335-5p hsa-miR-34b-3p hsa-miR-3614-5p hsa-miR-3622b-5p hsa-miR-363-5p hsa-miR-3929 hsa-miR-3934-5p hsa-miR-411-5p hsa-miR-4454 hsa-miR-4478 hsa-miR-4638-5p hsa-miR-4649-3p hsa-miR-4695-3p
hsa-miR-4698 hsa-miR-4716-5p hsa-miR-4722-5p hsa-miR-4768-3p hsa-miR-483-5p hsa-miR-485-5p hsa-miR-5690 hsa-miR-5693 hsa-miR-5698 hsa-miR-574-5p hsa-miR-6500-3p hsa-miR-6741-3p hsa-miR-6745 hsa-miR-6764-5p hsa-miR-6808-5p hsa-miR-6812-3p hsa-miR-6832-5p hsa-miR-6867-5p hsa-miR-6880-5p hsa-miR-6884-5p hsa-miR-6893-5p hsa-miR-7107-5p hsa-miR-7158-3p hsa-miR-7160-5p hsa-miR-764
hsa-miR-888-5p hsa-miR-940

microRNA set: UDP-N-acetylglucosamine 2-epimerase activity (GO:0008761)
